mitochondrial calcium ion transmembrane transport
Xenopus laevis, Gene Ontology annotations

The process in which a calcium ion (Ca2+) is transported across a mitochondrial membrane, into or out of the mitochondrion.

Identifier: GO:0006851
Synonyms: mitochondrial calcium transport
Parent terms: is a calcium ion transmembrane transport
Child terms with annotated genes: calcium import into the mitochondrion (6); calcium export from the mitochondrion (2)
Aspect: biological process
Evidence codes: IEA electronic annotation; ISS sequence or structural similarity

Genes annotated directly (1):
- smdt1.S (single-pass membrane protein with aspartate-rich tail 1 S homeolog): acts upstream of or within, ISS; IEA

Genes annotated directly: acts upstream of or within, IEA (5):
- micu1.S (mitochondrial calcium uptake 1 S homeolog)
- micu2.L (mitochondrial calcium uptake 2 L homeolog)
- micu2.S (mitochondrial calcium uptake 2 S homeolog)
- micu3.L (mitochondrial calcium uptake family member 3 L homeolog)
- smdt1.L (single-pass membrane protein with aspartate-rich tail 1 L homeolog)

Further genes annotated to more specific terms (2):
- letm1.L (leucine zipper-EF-hand containing transmembrane protein 1 L homeolog)
- letm1.S (leucine zipper-EF-hand containing transmembrane protein 1 S homeolog)
